GSF2
Saccharomyces cerevisiae, YeastEnrichr library PPI Hubs BioGRID 2018

Set type: interaction partners of the named gene

Genes (93):
- AGP1 (amino acid transporter AGP1)
- AKL1 (serine/threonine protein kinase AKL1)
- AVT4 (Avt4p)
- BFR1 (Bfr1p)
- BSD2 (Bsd2p)
- CAN1 (arginine permease CAN1)
- CHS7 (Chs7p)
- CMK1 (calmodulin-dependent protein kinase CMK1)
- COS4 (Cos4p)
- COS6 (Cos6p)
- COS8 (Cos8p)
- CSG2 (mannosylinositol phosphorylceramide synthase regulatory subunit)
- DED1 (DEAD-box ATP-dependent RNA helicase DED1)
- DHH1 (DExD/H-box ATP-dependent RNA helicase DHH1)
- ELO3 (fatty acid elongase ELO3)
- EMC3 (ER membrane complex subunit EMC3)
- EMP24 (Emp24p)
- EMP70 (Emp70p)
- ERG25 (methylsterol monooxygenase)
- ERG6 (sterol 24-C-methyltransferase)
- ERP5 (Erp5p)
- ERV41 (Erv41p)
- FET3 (ferroxidase FET3)
- GAS3 (putative 1,3-beta-glucanosyltransferase)
- GAS4 (1,3-beta-glucanosyltransferase)
- GET3 (guanine nucleotide exchange factor GET3)
- GPI2 (phosphatidylinositol N-acetylglucosaminyltransferase)
- GPI8 (GPI-anchor transamidase)
- GSF2 (Gsf2p)
- HAP3 (Hap3p)
- HSP104 (chaperone ATPase HSP104)
- HXT1 (hexose transporter HXT1)
- HXT11 (hexose transporter HXT11)
- HXT2 (hexose transporter HXT2)
- HXT5 (hexose transporter HXT5)
- HXT8 (hexose transporter HXT8)
- HXT9 (hexose transporter HXT9)
- IFA38 (ketoreductase)
- ISR1 (putative protein kinase ISR1)
- KIN2 (serine/threonine protein kinase KIN2)
- KSS1 (mitogen-activated serine/threonine-protein kinase KSS1)
- LDO16 (Ldo16p)
- MAL31 (maltose permease)
- MEK1 (serine/threonine protein kinase MEK1)
- MMP1 (S-methylmethionine permease MMP1)
- MPT5 (Mpt5p)
- NAB2 (mRNA-binding protein NAB2)
- NFI1 (SUMO ligase NFI1)
- NSG1 (Nsg1p)
- PHO84 (phosphate transporter PHO84)
- PHO85 (cyclin-dependent serine/threonine-protein kinase PHO85)
- PKP2 (protein kinase PKP2)
- PLN1 (Pln1p)
- PMP2 (proteolipid ATPase)
- PMT7 (putative dolichyl-phosphate-mannose--protein mannosyltransferase)
- POM33 (nucleoporin POM33)
- POM34 (Pom34p)
- PRP40 (snoRNA-splicing protein PRP40)
- PSG1 (Psg1p)
- RCK1 (putative serine/threonine protein kinase RCK1)
- RSP5 (NEDD4 family E3 ubiquitin-protein ligase)
- RTK1 (putative serine/threonine protein kinase RTK1)
- SAM3 (bifunctional polyamine/amino acid permease SAM3)
- SBP1 (Sbp1p)
- SCS2 (phosphatidylinositol-binding protein SCS2)
- SGE1 (Sge1p)
- SIT4 (type 2A-related serine/threonine-protein phosphatase SIT4)
- SNF1 (AMP-activated serine/threonine-protein kinase catalytic subunit SNF1)
- SPC1 (signal peptidase complex subunit SPC1)
- SSA1 (Hsp70 family ATPase SSA1)
- SSB1 (Hsp70 family ATPase SSB1)
- SSH1 (Ssh1p)
- SSM4 (E3 ubiquitin-protein ligase SSM4)
- SUR2 (sphingosine hydroxylase)
- SWP1 (dolichyl-diphosphooligosaccharide-protein glycotransferase)
- TAT1 (amino acid transporter TAT1)
- TNA1 (Tna1p)
- TOS6 (Tos6p)
- TPK1 (cAMP-dependent protein kinase catalytic subunit TPK1)
- TPO1 (polyamine transporter TPO1)
- TPO3 (spermine transporter)
- TSC13 (trans-2-enoyl-CoA reductase (NADPH) TSC13)
- UBC
- UGA4 (Uga4p)
- ULP2 (SUMO protease ULP2)
- VPS73 (putative sugar transporter)
- VTC4 (Vtc4p)
- VTH2 (signal sequence-binding protein)
- WBP1 (dolichyl-diphosphooligosaccharide-protein glycotransferase)
- YHL042W (uncharacterized protein)
- YHR140W (uncharacterized protein)
- YPC1 (phytoceramidase)
- YPL264C (uncharacterized protein)
